# abnormal phosphate export

Organism: Schizosaccharomyces pombe
Source: PomBase single-locus phenotype annotations

A cellular process phenotype observed in the vegetative growth phase of the life cycle in which the export of phosphate ions (Pi) out of a cell is abnormal.

Genes whose perturbation gives this phenotype (2):
- vtc4 (transporter chaperone complex subunit vtc4): vtc4delta (deletion, Other) PMID:37949217
- pqr1 (ubiquitin-protein ligase E3): pqr1delta (deletion, Other) PMID:37949217

Identifier: FYPO:0008228
Parent terms: is a abnormal transport during vegetative growth
